ribose 1,5-bisphosphate phosphokinase activity
Pseudomonas aeruginosa PAO1, Gene Ontology annotations

Catalysis of the reaction: D-ribose 1,5-diphosphate + ATP = 5-phospho-alpha-D-ribose 1-diphosphate + ADP + H+.

Identifier: GO:0033863
Parent terms: is a phosphotransferase activity, phosphate group as acceptor; is a carbohydrate kinase activity
Aspect: molecular function
Evidence codes: IBA biological aspect of ancestor; IEA electronic annotation

Genes annotated directly (1):
- PA3373 (hypothetical protein): enables, IEA; IBA
